Organism: Homo sapiens
Source: Harmonizome dataset DisGeNET Gene-Disease Associations
Set type: disease
Association: gene-disease associations curated from genetic association studies
Measurement: genetic association by data aggregation from genome-wide association and other genetic association studies

Genes (11):
IL17A TREM1 HIF1A IFNG PTX3 IL10 CLEC6A NTN1 SFTPD MBL2 CLEC4E

Set: Infection By Aspergillus Fumigatus
Link: https://www.disgenet.org/browser/0/1/0/C0276655
